Set: Early-onset epilepsy-intellectual disability-brain anomalies syndrome ORPHA:488635
Species: Homo sapiens
Database: Enrichr library Orphanet Augmented 2021
Set type: genes associated with a disease
Resource: http://www.orphadata.org/

Genes (101):
PCGF3, NISCH, RBM5, ACAD10, MZF1, NADSYN1, UVSSA, GAK, ATP13A1, ZBTB40, CHKB, SPPL2B, PCNX3, ZFYVE27, CHPF2, PIEZO1, DGKQ, ENTPD4, SEC24C, LZTR1, DIP2A, PI4KB, YJU2B, SGSH, POLM,
AP1G2, AHSA2P, LEMD2, WDR6, MCM3AP, NXF1, ARFGAP1, TUBGCP6, ABCC10, THBS3, TTLL3, NSUN5P1, NUMA1, POFUT2, IDUA, STK11IP, EXOC7, PLEKHM1P1, ADPGK, PABPC1L, PILRB, ZNF335, MBD1, TRPC4AP, MAU2,
TAF1C, CDK5RAP3, SEC16A, DMAP1, PIGG, CCNL2, KHNYN, ANKLE2, CEP164, FAM156A, KATNIP, MAN2B2, CDK10, CC2D1B, EME2, GALNS, CCDC57, FHIP1B, POLG, D2HGDH, SKIC2, AF011889, WASH5P, APBB3, TEPSIN,
CMTR1, VPS39, MROH1, ACIN1, MOGS, FCSK, PIGO, CDAN1, SLC9A8, SGSM2, WDR73, CUL9, MBTPS1, CSNK1D, DDX39B, MAEA, SLC38A10, CICP14, MAN1B1, FHIP2B, ZNF783, ABCB8, OGT, MAN2C1, LENG8,
ZSWIM8
